# Erythema nodosum familial

Organism: Homo sapiens
Source: Enrichr library Rare Diseases GeneRIF Gene Lists
Set type: genes associated with a disease
Resource: https://www.ncbi.nlm.nih.gov/gene/about-generif

Genes (30):
ABCB1 C3 C5 CCR2 CCR5 CD14 CSF2 CTLA4 HLA-A HLA-B HLA-C HLA-DQB1 HLA-DRB1 ICAM1 IL10 IL13 IL1A IL1B IL6 LTA NFKB1 NOD2 NOS2 SCGB1A1 SELE
TNF TNFSF13B VCAM1 VDR XIAP
